LINC01569
Homo sapiens, Enrichr library lncHUB lncRNA Co-Expression

Set type: genes whose expression correlates most with the named gene across public RNA-seq samples
Resource: https://amp.pharm.mssm.edu/lnchub/

Genes (100):
ABHD11, ABHD14A, ABHD14B, ACAD10, ACADVL, ACBD4, AMDHD2, ANKS3, ANTKMT, ATP5IF1, ATPAF2, BRICD5, C11orf52, CCDC159, CCS, CDK10, CDPF1, CEMP1, CENPS, CIAO3, COQ4, COQ9, D2HGDH, DALRD3, DECR2,
DHRS12, DNAJC30, DNAJC4, DOC2A, DRC4, DYNC2LI1, ECI1, EEF2KMT, EIF4EBP3, EME2, ENDOV, ENKD1, FAHD1, FBXL9P, FCSK, FMC1, GFER, GHDC, GNPTG, GPX4, GSTK1, HCFC1R1, HEXIM2, IFT43, INO80E,
JMJD8, KAT8, LMF1, LRRC75B, MCRIP2, MED11, METTL23, METTL25B, METTL27, MIEF2, MRPL40, MSRB2, NDUFAF3, NDUFB10, NDUFB2, NEK8, NIT2, NME3, NMRAL1, NPRL3, NSMCE1, NUBP1, OCEL1, ORAI3, OXLD1,
PCSK4, PDF, PEX11G, PHKG2, PIGQ, PJVK, RHOT2, RUSF1, SCRN2, SH2B1, SIRT3, SLC2A11, SLC5A2, SPSB3, STUB1, TEX264, THNSL2, TMEM219, TMEM42, TRPT1, WDR13, ZNF19, ZNF688, ZNF747, ZNHIT1
